Organism: Drosophila melanogaster
Source: Alliance of Genome Resources curated wild-type expression

Genes expressed here (132):
- CG11583 (uncharacterized protein): (embryonic stage 11, RNA in situ); (embryonic stage 12, RNA in situ)
- IKKbeta (I-kappaB kinase beta): (embryonic stage 12, RNA in situ); (embryonic stage 11, RNA in situ)
- car (carnation): (embryonic stage 12, RNA in situ); (embryonic stage 11, RNA in situ)
- Cyp310a1 (Cytochrome P450 310a1): (embryonic stage 11, RNA in situ); (embryonic stage 12, RNA in situ)
- beat-IIIc (beaten path IIIc): (embryonic stage 11, RNA in situ); (embryonic stage 12, RNA in situ)
- CG17801 (uncharacterized protein): (embryonic stage 11, RNA in situ); (embryonic stage 12, RNA in situ)
- Stt3B (Catalytic subunit 3B of the oligosaccharyltransferase complex): (embryonic stage 11, RNA in situ); (embryonic stage 12, RNA in situ)
- CG5885 (uncharacterized protein): (embryonic stage 12, RNA in situ); (embryonic stage 11, RNA in situ)
- Tsp96F (Tetraspanin 96F): (embryonic stage 12, RNA in situ); (embryonic stage 11, RNA in situ)
- CG5355 (uncharacterized protein): (embryonic stage 11, RNA in situ); (embryonic stage 12, RNA in situ)
- Srp68 (Signal recognition particle 68): (embryonic stage 12, RNA in situ); (embryonic stage 11, RNA in situ)
- E(spl)mbeta-HLH (Enhancer of split mbeta, helix-loop-helix): (embryonic stage 12, RNA in situ); (embryonic stage 11, RNA in situ)
- Npc2g (Niemann-Pick type C-2g): (embryonic stage 11, RNA in situ); (embryonic stage 12, RNA in situ)
- ppl (pumpless): (embryonic stage 12, RNA in situ); (embryonic stage 11, RNA in situ)
- gNacalpha (germinal nascent polypeptide-associated complex alpha subunit): (embryonic stage 12, RNA in situ); (embryonic stage 11, RNA in situ)
- zfh1 (Zn finger homeodomain 1): (embryonic stage 12, RNA in situ); (embryonic stage 11, RNA in situ)
- Rac2 (Rac2): (embryonic stage 12, RNA in situ); (embryonic stage 11, RNA in situ)
- GstD8 (Glutathione S transferase D8): (embryonic stage 11, RNA in situ); (embryonic stage 12, RNA in situ)
- r-l (rudimentary-like): (embryonic stage 11, RNA in situ); (embryonic stage 12, RNA in situ)
- eya (eyes absent): (embryonic stage 12, RNA in situ); (embryonic stage 11, RNA in situ); 1 more
- rump (rumpelstiltskin): (embryonic stage 12, RNA in situ); (embryonic stage 11, RNA in situ)
- Pepck2 (Phosphoenolpyruvate carboxykinase 2): (embryonic stage 12, RNA in situ); (embryonic stage 11, RNA in situ)
- Swim (Secreted Wg-interacting molecule): (embryonic stage 11, RNA in situ); (embryonic stage 12, RNA in situ)
- rad50 (rad50): (embryonic stage 11, RNA in situ); (embryonic stage 12, RNA in situ)
- mael (maelstrom): (embryonic stage 12, RNA in situ); (embryonic stage 11, RNA in situ)
- Tasp1 (Taspase 1): (embryonic stage 11, RNA in situ); (embryonic stage 12, RNA in situ)
- Tep4 (Thioester-containing protein 4): (embryonic stage 12, RNA in situ); (embryonic stage 11, RNA in situ)
- Snp (Snipper): (embryonic stage 11, RNA in situ); (embryonic stage 12, RNA in situ)
- CG8036 (uncharacterized protein): (embryonic stage 12, RNA in situ); (embryonic stage 11, RNA in situ)
- Oatp33Eb (Organic anion transporting polypeptide 33Eb): (embryonic stage 11, RNA in situ); (embryonic stage 12, RNA in situ)
- ps (pasilla): (embryonic stage 12, RNA in situ); (embryonic stage 11, RNA in situ)
- Paics (PAICS bifunctional enzyme): (embryonic stage 12, RNA in situ); (embryonic stage 11, RNA in situ)
- croc (crocodile): (embryonic stage 12, RNA in situ); (embryonic stage 11, RNA in situ)
- tin (tinman): (embryonic stage 11, RNA in situ); (embryonic stage 12, RNA in situ)
- Fer1HCH (Ferritin 1 heavy chain homologue): (embryonic stage 11, RNA in situ); (embryonic stage 12, RNA in situ)
- dpr17 (defective proboscis extension response 17): (embryonic stage 11, RNA in situ); (embryonic stage 12, RNA in situ)
- Cat (Catalase): (embryonic stage 11, RNA in situ); (embryonic stage 12, RNA in situ)
- Hmgcr (HMG Coenzyme A reductase): (embryonic stage 17, RNA in situ) PMID:9853754; (embryonic stage 13, RNA in situ) PMID:9853754; 5 more
- Trap1 (Trap1): (embryonic stage 11, RNA in situ) PMID:10960787; (embryonic stage 13, RNA in situ) PMID:10960787; 1 more
- knrl (knirps-like): (embryonic stage 11, RNA in situ); (embryonic stage 12, RNA in situ)
- CG6999 (uncharacterized protein): (embryonic stage 12, RNA in situ); (embryonic stage 11, RNA in situ)
- phu (phurba tashi): (embryonic stage 11, RNA in situ); (embryonic stage 12, RNA in situ)
- zld (zelda): (embryonic stage 11, RNA in situ); (embryonic stage 12, RNA in situ)
- Pfas (Phosphoribosylformylglycinamidine synthase): (embryonic stage 12, RNA in situ); (embryonic stage 11, RNA in situ)
- smid (smallminded): (embryonic stage 12, RNA in situ); (embryonic stage 11, RNA in situ)
- AhcyL2 (Adenosylhomocysteinase like 2): (embryonic stage 12, RNA in situ); (embryonic stage 11, RNA in situ)
- CG12592 (uncharacterized protein): (embryonic stage 12, RNA in situ); (embryonic stage 11, RNA in situ)
- glob1 (globin 1): (embryonic stage 12, RNA in situ); (embryonic stage 11, RNA in situ)
- CG10462 (uncharacterized protein): (embryonic stage 12, RNA in situ); (embryonic stage 11, RNA in situ)
- Apoltp (Apolipoprotein lipid transfer particle): (embryonic stage 12, RNA in situ); (embryonic stage 11, RNA in situ)
- ERp60 (Endoplasmic reticulum p60): (embryonic stage 11, RNA in situ); (embryonic stage 12, RNA in situ)
- pug (pugilist): (embryonic stage 12, RNA in situ); (embryonic stage 11, RNA in situ)
- KdelR (KDEL receptor): (embryonic stage 11, in situ reporter) PMID:24204897; (embryonic stage 11, RNA in situ) PMID:24204897; 2 more
- GstE12 (Glutathione S transferase E12): (embryonic stage 11, RNA in situ); (embryonic stage 12, RNA in situ)
- CG9837 (uncharacterized protein): (embryonic stage 11, RNA in situ); (embryonic stage 12, RNA in situ)
- CG3999 (uncharacterized protein): (embryonic stage 12, RNA in situ); (embryonic stage 11, RNA in situ)
- topi (matotopetli): (embryonic stage 12, RNA in situ); (embryonic stage 11, RNA in situ)
- Adh (Alcohol dehydrogenase): (embryonic stage 12, RNA in situ); (embryonic stage 11, RNA in situ)
- dUTPase (Deoxyuridine triphosphatase): (embryonic stage 11, RNA in situ); (embryonic stage 12, RNA in situ)
- drk (downstream of receptor kinase): (embryonic stage 12, RNA in situ); (embryonic stage 11, RNA in situ)
- odd (odd skipped): (embryonic stage 12, RNA in situ); (embryonic stage 11, RNA in situ)
- CG42788 (uncharacterized protein): (embryonic stage 11, RNA in situ); (embryonic stage 12, RNA in situ)
- CG5958 (uncharacterized protein): (embryonic stage 12, RNA in situ); (embryonic stage 11, RNA in situ)
- Smn (survival motor neuron): (embryonic stage 12, RNA in situ); (embryonic stage 11, RNA in situ)
- CG31463 (uncharacterized protein): (embryonic stage 12, RNA in situ); (embryonic stage 11, RNA in situ)
- Tapdelta (Translocon-associated protein delta): (embryonic stage 11, RNA in situ); (embryonic stage 12, RNA in situ)
- Lime (Linking immunity and metabolism): (embryonic stage 12, RNA in situ); (embryonic stage 11, RNA in situ)
- La (La autoantigen-like): (embryonic stage 11, RNA in situ); (embryonic stage 12, RNA in situ)
- CG8745 (uncharacterized protein): (embryonic stage 11, RNA in situ); (embryonic stage 12, RNA in situ)
- P58IPK (P58IPK): (embryonic stage 12, RNA in situ); (embryonic stage 11, RNA in situ)
- Fkbp39 (FK506-binding protein 39kD): (embryonic stage 12, RNA in situ); (embryonic stage 11, RNA in situ)
- fat-spondin (fat-spondin): (embryonic stage 12, RNA in situ); (embryonic stage 11, RNA in situ)
- Kots (Kotsubu): (embryonic stage 11, RNA in situ); (embryonic stage 12, RNA in situ)
- c(3)G (crossover suppressor on 3 of Gowen): (embryonic stage 12, RNA in situ); (embryonic stage 11, RNA in situ)
- LManII (Lysosomal alpha-mannosidase II): (embryonic stage 12, RNA in situ); (embryonic stage 11, RNA in situ)
- CG32706 (uncharacterized protein): (embryonic stage 11, RNA in situ); (embryonic stage 12, RNA in situ)
- Adhr (Adh-related): (embryonic stage 11, RNA in situ); (embryonic stage 12, RNA in situ)
- Nhe2 (Na[+]/H[+] hydrogen exchanger 2): (embryonic stage 11, RNA in situ); (embryonic stage 12, RNA in situ)
- Acer (Angiotensin-converting enzyme-related): (embryonic stage 12, RNA in situ); (embryonic stage 11, RNA in situ)
- Npc2h (Niemann-Pick type C-2h): (embryonic stage 11, RNA in situ); (embryonic stage 12, RNA in situ)
- CG4452 (uncharacterized protein): (embryonic stage 11, RNA in situ); (embryonic stage 12, RNA in situ)
- pont (pontin): (embryonic stage 12, RNA in situ); (embryonic stage 11, RNA in situ)
- brk (brinker): (embryonic stage 12, RNA in situ); (embryonic stage 11, RNA in situ)
- BNIP3 (BNIP3): (embryonic stage 12, RNA in situ); (embryonic stage 11, RNA in situ)
- ena (enabled): (embryonic stage 12, immunohistochemistry) PMID:23300733; (embryonic stage 13, immunohistochemistry) PMID:23300733
- Prat (Phosphoribosylamidotransferase): (embryonic stage 11, RNA in situ); (embryonic stage 12, RNA in situ)
- Lsd-2 (Lipid storage droplet-2): (embryonic stage 12, RNA in situ); (embryonic stage 11, RNA in situ)
- Ost48 (Oligosaccharyltransferase 48kD subunit): (embryonic stage 11, RNA in situ); (embryonic stage 12, RNA in situ)
- CG34376 (uncharacterized protein): (embryonic stage 12, RNA in situ); (embryonic stage 11, RNA in situ)
- MFS12 (Major Facilitator Superfamily Transporter 12): (embryonic stage 12, RNA in situ); (embryonic stage 11, RNA in situ)
- fus (fusilli): (embryonic stage 12, RNA in situ); (embryonic stage 11, RNA in situ)
- nudC (nudC): (embryonic stage 11, RNA in situ); (embryonic stage 12, RNA in situ)
- Glos (Gaulos): (embryonic stage 12, RNA in situ); (embryonic stage 11, RNA in situ)
- scf (supercoiling factor): (embryonic stage 11, RNA in situ); (embryonic stage 12, RNA in situ)
- P32 (P32): (embryonic stage 12, RNA in situ); (embryonic stage 11, RNA in situ)
- eEF1delta (eukaryotic translation elongation factor 1 delta): (embryonic stage 11, RNA in situ); (embryonic stage 12, RNA in situ)
- net (net): (embryonic stage 11, RNA in situ); (embryonic stage 12, RNA in situ)
- Rpt3R (Regulatory particle triple-A ATPase 3-related): (embryonic stage 11, RNA in situ); (embryonic stage 12, RNA in situ)
- Gdh (Glutamate dehydrogenase): (embryonic stage 12, RNA in situ); (embryonic stage 11, RNA in situ)
- CG6870 (uncharacterized protein): (embryonic stage 11, RNA in situ); (embryonic stage 12, RNA in situ)
- Miox (Myo-inositol oxygenase): (embryonic stage 11, RNA in situ); (embryonic stage 12, RNA in situ)
- bgm (bubblegum): (embryonic stage 12, RNA in situ); (embryonic stage 11, RNA in situ)
- maf-S (maf-S): (embryonic stage 11, RNA in situ); (embryonic stage 12, RNA in situ)
- Grip (Glutamate receptor interacting protein): (embryonic stage 11, RNA in situ); (embryonic stage 12, RNA in situ)
- Gfat2 (Glutamine:fructose-6-phosphate aminotransferase 2): (embryonic stage 12, RNA in situ); (embryonic stage 11, RNA in situ)
- Sec24CD (Secretory 24CD): (embryonic stage 12, RNA in situ); (embryonic stage 11, RNA in situ)
- PNPase (Polynucleotide phosphorylase): (embryonic stage 12, RNA in situ); (embryonic stage 11, RNA in situ)
- RhoGAP19D (Rho GTPase activating protein at 19D): (embryonic stage 12, RNA in situ); (embryonic stage 11, RNA in situ)
- CG11134 (uncharacterized protein): (embryonic stage 12, RNA in situ); (embryonic stage 11, RNA in situ)
- Dred (Dctn1-related): (embryonic stage 11, RNA in situ); (embryonic stage 12, RNA in situ)
- gb (genderblind): (embryonic stage 12, RNA in situ); (embryonic stage 11, RNA in situ)
- CG14856 (uncharacterized protein): (embryonic stage 11, RNA in situ); (embryonic stage 12, RNA in situ)
- kn (knot): (embryonic stage 11, RNA in situ); (embryonic stage 12, RNA in situ)
- Mes2 (Mesoderm-expressed 2): (embryonic stage 12, RNA in situ); (embryonic stage 11, RNA in situ)
- GEFmeso (Guanine nucleotide exchange factor in mesoderm): (embryonic stage 12, RNA in situ); (embryonic stage 11, RNA in situ)
- sle (slender lobes): (embryonic stage 12, RNA in situ); (embryonic stage 11, RNA in situ)
- Jheh1 (Juvenile hormone epoxide hydrolase 1): (embryonic stage 12, RNA in situ); (embryonic stage 11, RNA in situ)
- Bx (Beadex): (embryonic stage 11, RNA in situ); (embryonic stage 12, RNA in situ)
- Nap1 (Nucleosome assembly protein 1): (embryonic stage 12, RNA in situ); (embryonic stage 11, RNA in situ)
- CG1273 (uncharacterized protein): (embryonic stage 11, RNA in situ); (embryonic stage 12, RNA in situ)
- Gs1 (Glutamine synthetase 1): (embryonic stage 11, RNA in situ); (embryonic stage 12, RNA in situ)
- Shmt (Serine hydroxymethyl transferase): (embryonic stage 12, RNA in situ); (embryonic stage 11, RNA in situ)
- svp (seven up): (embryonic stage 12, RNA in situ); (embryonic stage 11, RNA in situ)
- su(Hw) (suppressor of Hairy wing): (embryonic stage 11, RNA in situ); (embryonic stage 12, RNA in situ)
- CG2003 (uncharacterized protein): (embryonic stage 12, RNA in situ); (embryonic stage 11, RNA in situ)
- ush (u-shaped): (embryonic stage 11, RNA in situ) PMID:10861002
- srp (serpent): (embryonic stage 12, immunohistochemistry) PMID:11841504; (embryonic stage 12, RNA in situ); 5 more
- dsx (doublesex): (embryonic stage 11, RNA in situ); (embryonic stage 12, RNA in situ)
- spidey (spidey): (embryonic stage 11, RNA in situ); (embryonic stage 12, RNA in situ)
- CG6415 (uncharacterized protein): (embryonic stage 11, RNA in situ); (embryonic stage 12, RNA in situ)
- RhoU (RhoU): (embryonic stage 11, RNA in situ); (embryonic stage 12, RNA in situ)
- Cam (Calmodulin): (embryonic stage 12, RNA in situ); (embryonic stage 11, RNA in situ)

Structure: fat body/gonad primordium
Primordium which develops into the fat body and gonadal sheath. The cells that comprise it are specified from stage 10 (Jemc, 2010), though the first morphological sign of its development comes during stage 11, when the outer of the two layers of the trunk mesoderm thickens medially to become 2-3 cells thick. Segmentally arranged groups of cells split off from inner most layer of this thickening, becoming sandwiched between the somatic muscle primordium and the circular visceral muscle primordium. By stage 13, these segmental clusters have fused into continuous columns on either side of the embryo. These bands split into dorsal and ventral subdivisions. A sub-population of cells in the dorsal subdivision in parasegments 10-12 split off to form the gonadal sheath primordium during stage 14-15. The other cells then form the fat body primordium proper.
Identifier: FBbt:00005520
Synonyms: bipotential lateral mesoderm
Parent terms: is a developing embryonic structure; is a primordium; is a somatic trunk mesoderm derivative; part of late extended germ band embryo
